# medial pallium (hippocampal allocortex)

Organism: Mus musculus
Source: Enrichr library Allen Brain Atlas
Set type: genes expressed above or below the brain average in a brain structure
Resource: http://www.brain-map.org/

Up-regulated or higher (301):
Skic8, Tns3, Slc44a5, Tgfb2, Rnft2, St6galnac3, Elfn2, Cblb, Nsmce3, Cnih3, Sh3bp5, Bms1, Slit3, Pfn1, Snrnp40, Zfp706, Dock10, Rnf182, Sfswap, Zdhhc23, C21ORF91, Ipo13, Cnih2, Epha4, Gtf2h5,
Rasl10a, Ptprg, Slc36a2, Epn2, Clstn2, Thbs4, Ust, Tle1, Kctd12, Rchy1, Elp2, Zfp277, Dnaja4, Arhgef26, Tnrc6c, Zeb2, Sh3gl1, Myo5b, Mtmr1, Cys1, Cstf2t, C1ql2, Zfpm2, Dyrk2, Prdm5,
Dscaml1, Dsp, Mpv17, Ramp1, Colgalt1, Atp13a3, Anxa11, Tnfaip8l3, Ippk, Lct, Septin9, Slc26a4, Cacng8, Cpsf6, Mcm6, Frzb, Ppfia2, Arl15, Vps13c, Myadm, Galnt17, Asphd2, Fibcd1, Rras2, Lman2l,
Cebpa, Rlf, Doc2b, Iqgap2, Nr4a3, Zbtb20, Tmem150c, Lyst, Hdac1, Matn2, Vwa3b, Auts2, Dennd2b, Lpl, Arpc5, Il1rap, Spns2, Pdlim5, Pkp2, Pole4, Kcnj6, Zhx3, Kcng3, Rgs14, Flad1,
Gpc4, Nr3c2, Neurod6, Crispld1, Ak4, Epha7, Sstr4, Otub2, Actr3, Mfap3, Qtrt1, Unc5a, Elk1, Uhrf2, Efna3, Gnaq, Ferry3, Ncor1, Sh3rf1, Slc4a7, Mmd2, Rab8b, Traip, Gpd2, ZNF189,
Arsb, Fyco1, Senp3, Zer1, Psmc3, Smoc2, Tsc2, Olfml2b, Zbtb16, Nhsl1, Aff4, Cpox, Foxn2, Cttn, Islr2, Prkag2, Pde11a, Siral2, Gng10, Ip6k2, Mapk7, Rpl22, Laptm5, Clock, Rnf19a,
Nfix, Lrrtm4, Efhb, Npy2r, Mrpl11, Lrfn2, Tnfrsf25, Cdc26, Kctd4, Fgf13, Dnajc16, Dab1, Ccdc85a, Yme1l1, Thsd4, Cfp, Btbd3, Kbtbd7, Stim2, Shisa6, Ipo11, Sipa1l3, Foxg1, Ngf, Arhgap12,
Morc3, Arhgef25, Mindy3, Tmem8b, Hunk, Camk1d, Ifngr2, Nop58, Tcf4, Cdc42se2, Borcs5, Orai2, Prox1, Cog4, Setd5, Ern2, Cyp7b1, Camta2, Chst11, Slc39a6, Grp, Fbxo41, Cdh9, Mas1, Thpo,
Cnksr2, Trpc4, Dcc, Kbtbd2, Cadm2, Tor1a, Pcdh20, Tdo2, Abi1, Srsf10, Rbm22, Dock4, Htr4, Nmt1, KIAA2022, Il1r1, Hnrnpab, Nadk, Tmem200a, Lats2, Mtmr12, Ccbe1, Rfx3, Thbs3, Eapp,
Mbd5, Gpkow, Clvs2, Gse1, Zxdc, Arf3, Kpna3, Lrrn2, Grin2a, Plekha2, Pcsk5, Fyn, Echdc2, Arid1b, Rapgef2, Tomm34, Rps10, Nt5dc3, Ntf3, Nrp1, Raver2, Cpt1c, Sorbs1, Brd9, Sowaha,
Kctd6, Htr1a, Slc9a2, Tmcc1, Rock1, Nsd3, Fbxo34, Fat4, Acap2, Rpusd3, Akap13, Chrd, Trps1, Hebp1, Gpr161, Ube2g2, Glis3, Klhl3, Sema3e, Rnf167, Calhm5, Crlf1, Ptpra, Ehd3, Eif4e3,
Gabra5, St7, Mrtfa, Zfp90, Arhgap39, Pip5k1b, Dhx33, Zhx1, KIAA0247, Pcgf6, Gpt2, Thyn1, Entrep2, Pygo1, Ca12, Gabra2, Coq8a, Chst2, Crim1, Btbd9, Dars1, Ksr1, Pip5k1a, Foxk1, Spink8,
Ubxn4

Down-regulated or lower (300):
Lpin1, Avil, Zfp521, Plcb4, Antkmt, Edil3, Ache, Pacc1, Lhx5, Kcnt1, Kif5a, Spata20, Enpp2, Ret, Myc, Nxph4, Igdcc4, Slc17a6, Ankfn1, Esrrg, Arl10, Arhgap36, Nod1, Vegfb, Eif5a2,
Elovl5, Alms1, Nova1, Nme5, Mapk12, Odf4, Camk2d, Pdgfrl, Ebf3, Grip2, Fads6, Ankrd24, Atmin, Kat2b, S1pr2, Septin10, Slc12a3, Sparc, Glra1, Capn2, Mmel1, Cdhr3, Sorcs1, Caskin2, Fam20c,
Tpra1, Dscam, Cited1, Dnajb4, Gpx5, Abhd4, Lipa, Pcsk6, Otp, Atp13a4, Tbc1d4, Gpr153, Zfhx3, Prr5l, Gmnn, Cer1, Tigd4, Pip5kl1, Abcc12, Plcd4, Tfpi, Bean1, Lrig1, Lhfpl3, G6pdx,
Mcf2, Galnt13, Tnrc6a, Atoh1, Zfp276, Slc8a3, Ankrd34b, Apc2, Tjp3, Isyna1, Gabrq, Lrrc49, Rxfp4, Ubr4, Catsper2, Sgpp2, Pla2g6, Amy2b, Entpd3, Sh2b2, Ece2, Rnd2, Cpxm1, Slbp, Clcn5,
Plcxd2, Hsf4, Arl2, Hes3, Galr1, Isl1, Pmp22, Rcan2, Vasp, Sat1, Gkap1, Sesn3, Cdhr2, Zcchc12, Arhgef15, mt-Nd3, Mab21l1, SERPINB1, Myo10, Th, Mvk, Glb1l, Lrrc27, Pacs2, Paip2b,
Pik3c2b, Minar1, FAM127C, Ltbp3, Snx8, Kcnh2, Calb2, Esrrb, Polk, Fgf23, Zdhhc22, Samhd1, Rims3, Fsd1, Sema6a, Rec8, Hcn2, Slc6a11, Slc6a9, Atp1b3, Nherf2, Abca2, S100b, Klk6, Syt2,
Ddt, Col24a1, Akap12, Trim66, Hjurp, Gria4, Rasgrp3, Bmx, Gpr6, Gpr75, Cacna2d2, Brs3, Vat1l, Whrn, Cacng4, Apln, Tmem63a, Prune2, Scg2, Mapk6, Tmem39a, Gal, Plaat1, Samd4, Slc25a15,
Nynrin, Fbxo3, Penk, Sv2c, Dhrs13, Irx2, Itgb4, Baiap3, Ecel1, Mmp15, Tmem41b, Ankrd34c, Rnd1, Rinl, Kctd8, Epha8, Tmem163, P2rx6, Mid1, Spp1, Hmgb4, Rnf13, Slc10a4, FAM127A, Kazn,
TAS2R41, Tapbp, Zfp618, Col16a1, Noc3l, C16ORF54, Galnt12, Itih3, Fhod3, Npffr2, Anxa5, ZNF208, Septin4, Fhdc1, Adss1, Cacng5, Itga10, Ppp4r1, Chrm2, Mrpl19, Sdsl, Selenop, Vat1, Pld5, Erg,
Tmem209, Gpx3, Grb10, Itga3, Elmo1, Ddc, Gpsm1, Phactr4, Slc30a9, Hoxc6, Krt26, Ttc39a, Myot, Rc3h1, Lrp2bp, Tppp3, Hhatl, Gabrg1, Slc38a1, KIAA0930, Hlx, Dnlz, Podxl2, Sema4g, Osbpl9,
Resp18, Slc18a2, Tacr3, Gtf2ird1, Slc18a3, Nfatc1, Slc10a7, Kctd9, Tacr1, Slc39a14, Peg10, Golt1a, Als2cl, Ctnna3, Frs3, Pappa2, Syt4, Kcnj10, Adora3, Isoc1, Tpcn2, Rasa4, Kcnh8, Bcl2, Nt5dc1,
Lrrc8a, Traf5, Hmx1, Rassf2, Vwa5b2, Arhgef10l, Aanat, Cit, Dennd2c, Blvra, Arhgef40, Esyt1, Plk3, Uts2, Acly, Ankrd55, Cdh7, Rassf4, Creb3l1, Cntn6, Mrap2, Pbx3, Adamts5, Phox2a, Abat
